Organism: Homo sapiens
Source: Harmonizome dataset GeneRIF Biological Term Annotations
Set type: biological term
Association: gene-biological term associations from literature-supported statements describing functions of genes
Measurement: association by literature curation

Genes (44):
- RB1 (RB transcriptional corepressor 1)
- SHH (sonic hedgehog signaling molecule)
- CCL2 (C-C motif chemokine ligand 2)
- IFNG (interferon gamma)
- IL10 (interleukin 10)
- FSCN1 (fascin actin-bundling protein 1)
- CXCL12 (C-X-C motif chemokine ligand 12)
- AGTR1 (angiotensin II receptor type 1)
- FGFR2 (fibroblast growth factor receptor 2)
- ICAM1 (intercellular adhesion molecule 1)
- TOP1 (DNA topoisomerase I)
- CXCR4 (C-X-C motif chemokine receptor 4)
- MUC1 (mucin 1, cell surface associated)
- APOE (apolipoprotein E)
- FOS (Fos proto-oncogene, AP-1 transcription factor subunit)
- PIK3CA (phosphatidylinositol-4,5-bisphosphate 3-kinase catalytic subunit alpha)
- POSTN (periostin)
- AKR1B10 (aldo-keto reductase family 1 member B10)
- TNFSF11 (TNF superfamily member 11)
- COL1A1 (collagen type I alpha 1 chain)
- CDKN1A (cyclin dependent kinase inhibitor 1A)
- SLC4A1 (solute carrier family 4 member 1 (Diego blood group))
- MSH2 (mutS homolog 2)
- TF (transferrin)
- PSEN1 (presenilin 1)
- VCAM1 (vascular cell adhesion molecule 1)
- KRT19 (keratin 19)
- KRT5 (keratin 5)
- ABCC6 (ATP binding cassette subfamily C member 6)
- IDH2 (isocitrate dehydrogenase (NADP(+)) 2)
- FOXF1 (forkhead box F1)
- CDKN2A (cyclin dependent kinase inhibitor 2A)
- TP53 (tumor protein p53)
- SFTPC (surfactant protein C)
- KIT (KIT proto-oncogene, receptor tyrosine kinase)
- MBNL1 (muscleblind like splicing regulator 1)
- IDH1 (isocitrate dehydrogenase (NADP(+)) 1)
- TGFB1 (transforming growth factor beta 1)
- ALDH2 (aldehyde dehydrogenase 2 family member)
- ESR1 (estrogen receptor 1)
- MKI67 (marker of proliferation Ki-67)
- AVPR1A (arginine vasopressin receptor 1A)
- IL13 (interleukin 13)
- COL3A1 (collagen type III alpha 1 chain)

Gene set: usual
